# miR-338-3p

Organism: Homo sapiens
Source: TargetScan Human 7.2
Method: predicted from conserved seed matches in 3' UTRs; 8mer sites are usually the strongest, then 7mer-m8 and 7mer-A1

Predicted targets whose best site is 7mer-a1 (175):
ABCA9, ABCB8, ABHD14B, ADAMTS18, ADORA1, AGPAT5, AL035425.2, ALKBH6, ALPK3, AMOTL2, ANTKMT, AP5S1, ARHGAP32, ARL5A, BAMBI, BSN, BTBD19, CAMK2A, CAMK2G, CASTOR3P, CBL, CCNQ, CD276, CDK4, CHEK2,
CINP, COL1A1, CREB3L3, CRELD1, CRK, DAB2IP, DBNL, DCUN1D3, DNAH10OS, DNMT3A, DNPH1, DUSP16, ELAPOR1, EN1, EPOR, ERC1, ERG28, ESR2, EXT1, F11R, FAF1, FAM168A, FBXO30, FGFR2, FMC1-LUC7L2,
FMOD, FPGS, FRZB, FTCD, G6PC2, GATA6, GBX2, GJA9, GMPR, GRIN1, HAPLN1, HIVEP2, HPSE2, HSPBAP1, IGF1, INSM1, IP6K1, ISLR2-AS1, JDP2, KIF2A, LCMT2, LINC01600, LRCH4, LRRC59, LRRC7,
LRRC74B, LSM14A, LUC7L2, MAPT, MARK4, MATCAP1, MEF2C, MIF4GD, MIGA2, MMS19, MNX1, MOG, MORC4, MSH6, MSN, MYPN, NDOR1, NFATC1, NFE2L1, NFIA, NKX2-1, NR3C2, ONECUT3, OSBPL3, PANK1,
PAX5, PCBD2, PCDH11X, PCDHB16, PEX5L, PGM3, PHF20, PKNOX1, POLR3C, POM121, PPP1R1A, PPP1R3F, PRDM15, PTPN12, PTPRT, QNG1, RASA1, RASAL1, RASSF4, RBBP5, RNF121, RNF141, RNF150, RNF217, RPP25,
RPUSD1, RRM1, SALL1, SARM1, SEC31B, SH3PXD2A, SHISA6, SIK2, SIRT6, SON, SOX4, SOX5, SPHAR, SPOCK3, SRI, STAG2, STXBP1, SULT4A1, TANC2, TBL1XR1, TCF4, TERT, TEX19, TFG, TGFBRAP1,
TMEM229B, TOR2A, TRAF3, TRIM73, TRMT112, TSFM, TSHZ2, TSPYL1, UBE2G1, UBE2K, UBFD1, UBLCP1, UPK1B, USP7, VWA1, WNK1, XIRP1, YIF1B, YRDC, ZBTB16, ZBTB7B, ZFAND3, ZFP36L1, ZNF207, ZZZ3

Predicted targets whose best site is 7mer-m8 (167):
ADAM17, ADGRA2, AKT3, ANAPC16, APEX1, ARFGEF2, ARGLU1, ARPC1B, ATF2, ATG9A, ATP10D, ATXN7L1, ATXN7L3, ATXN7L3B, BCL2L2, BNIP5, BRD3, BRD4, CADM1, CAMK1D, CBFB, CDH1, CDON, CHCHD4, COLEC10,
CPEB3, CPLX2, CTBP2, DALRD3, DGKH, DLG2, DMTN, DUOX1, DUSP2, DVL3, EFNA5, EIF2S1, EIF4E3, ENSG00000263020, ESYT2, EYA3, FBXL18, FBXO32, FBXO33, FBXW7, FERRY3, FGD1, FKBP1A, FKBP1C, FOXP1,
FOXP2, FRMD3, FRS2, GDPD5, GRK3, GTF2I, HCN1, HELZ, HIF1AN, HMOX2, HNRNPA2B1, HOXA3, HSPA12A, JMJD1C, JPT1, KCTD16, KDR, KIAA1549L, KLHL12, LAMC1, LEMD3, LMBRD2, LSM5, LTA4H, MACC1,
MAN2A1, MANF, MAP2, MAP3K2, MAPK1, MECOM, MLIP, MORF4L1, MSL2, MYCBP2, N4BP2L1, NCKAP1L, NDFIP1, NEUROD1, NHS, NOVA1, NRP1, PBX1, PCGF3, PDIK1L, PIRT, PLA2G15, PLD1, PLD3, PLEKHG3,
PPP1CB, PPP4R1, RBMS3, RGP1, RIMS1, RNASEH2C, RPH3A, RTL6, SCARF1, SEPSECS, SEPTIN4, SERINC5, SF3A3, SFPQ, SKIDA1, SLC25A16, SLC44A1, SLC52A3, SLC66A3, SLCO3A1, SLK, SMTN, SNX18, SNX30, SRSF2,
SS18L1, STAT1, SV2A, SYT8, TACC1, TANC1, TAS1R1, TBC1D15, TBC1D25, TBC1D8, TENT4B, TGOLN2, THBS1, TMEM164, TMEM255A, TMEM33, TMEM92, TSPYL4, TSPYL5, TTC39A, TUBB6, TXLNA, UBE2Q1, USP15, USP45,
VAMP3, VAV3, VPS52, XKRX, XRN1, YBX3, ZBTB12, ZBTB20, ZBTB39, ZBTB5, ZDHHC18, ZDHHC21, ZFHX4, ZNF436, ZNF579, ZNF652, ZSWIM6

Predicted targets whose best site is 8mer (151):
AZI2, CELSR2, TAF1, FAM169A, MTUS1, GMFB, COX4I1, CACNA2D1, MAPK1IP1L, METTL21A, PABPC1L, KCND2, GPD2, CEP20, SCAI, SEPTIN8, C17orf75, PTEN, PPM1B, ICOS, RNF114, FAM120A, LARP4, GNL1, TSR1,
ARHGEF10L, CNOT6, SCN1A, MTHFD1L, SEMA6D, TTL, DCAF11, ZBTB10, GNAQ, HUNK, VIRMA, PEAK1, HACD2, ZBTB18, TERF2, WNK4, TM6SF1, DCTN3, SLC27A4, PVALB, MARCHF3, NOL4, CHTOP, TIA1, SLC22A23,
TPM3, FBXL3, LAS1L, MBD5, GNAI3, GGCX, TYRO3, PI4K2B, F10, SYT2, COPS2, DCAF12, ZBTB43, HNF4G, RTCB, MACROD2, B4GALT7, COA3, AKAP12, AAK1, TNFSF11, DES, ZNF607, MAFB, VSIR,
TNRC6B, ARMCX3, USF1, C1orf21, SNRPE, PLA2G3, SH3D19, HAUS3, BRPF3, SAR1A, GGA1, TIMP4, PPP1R16B, CCNT2, CHL1, BBX, MYT1L, ACACB, STYX, DMRT2, COPS4, NT5C1A, WAPL, AP4E1, SLC35G1,
SOX6, RAB23, SEC61A2, TTK, CLCN6, NTPCR, GNG12, PCDH1, ZSCAN12, LGALSL, RIC1, PTN, GP2, HDIP1, MED11, ACTR2, RGS7BP, SP6, RUNX2, SRGAP3, THSD7A, PIP5KL1, SLC35F5, RAB14, NUFIP2,
DGKB, PELI3, BNIP2, NONO, WNT2B, MRRF, FRRS1L, MAF, PTGR3, NNT, KCNA4, CACNB4, TRIM33, MBD1, SLC30A9, ETS1, HEXIM1, IPO9, SLC16A10, RAB30, TNN, POLR3A, NIPAL1, SNAP29, ABI2,
RNF149
